Organism: Homo sapiens
Source: Harmonizome dataset HMDB Metabolites of Enzymes
Set type: metabolite
Association: protein-metabolite associations by manual literature curation
Measurement: association by literature curation

Genes (18):
- GUSB (glucuronidase beta)
- UGT1A1 (UDP glucuronosyltransferase family 1 member A1)
- UGT1A10 (UDP glucuronosyltransferase family 1 member A10)
- UGT1A3 (UDP glucuronosyltransferase family 1 member A3)
- UGT1A4 (UDP glucuronosyltransferase family 1 member A4)
- UGT1A5 (UDP glucuronosyltransferase family 1 member A5)
- UGT1A6 (UDP glucuronosyltransferase family 1 member A6)
- UGT1A7 (UDP glucuronosyltransferase family 1 member A7)
- UGT1A8 (UDP glucuronosyltransferase family 1 member A8)
- UGT1A9 (UDP glucuronosyltransferase family 1 member A9)
- UGT2A1 (UDP glucuronosyltransferase family 2 member A1 complex locus)
- UGT2A3 (UDP glucuronosyltransferase family 2 member A3)
- UGT2B11 (UDP glucuronosyltransferase family 2 member B11)
- UGT2B15 (UDP glucuronosyltransferase family 2 member B15)
- UGT2B17 (UDP glucuronosyltransferase family 2 member B17)
- UGT2B28 (UDP glucuronosyltransferase family 2 member B28)
- UGT2B4 (UDP glucuronosyltransferase family 2 member B4)
- UGT2B7 (UDP glucuronosyltransferase family 2 member B7)

Gene set: 6-Hydroxy-5-methoxyindole glucuronide
Link: http://www.hmdb.ca/metabolites/HMDB10362
